Transcription factor: FOS (Fos proto-oncogene, AP-1 transcription factor subunit)
Organism: Homo sapiens
Source: TFLink, small-scale evidence

Targets (108):
- ACTA1 (actin alpha 1, skeletal muscle): inferred by curator [ORegAnno, TRRUST]; PMID 1460048, 29087512, 26578589
- ARNT (aryl hydrocarbon receptor nuclear translocator): chromatin immunoprecipitation assay, inferred by curator [FANTOM4_via_DoRothEA, GTRD, ORegAnno, PAZAR, ReMap]; PMID 29126285, 26578589, 9733792, 20211142, 18971253, 27924024
- BATF3 (basic leucine zipper ATF-like transcription factor 3): inferred by curator [ORegAnno, PAZAR, TRED, TRRUST]; PMID 26578589, 18971253, 17202159, 29087512, 12087103
- BCL2L1 (BCL2 like 1): chromatin immunoprecipitation assay, inferred by curator [GTRD, ORegAnno, PAZAR, ReMap, TRRUST]; PMID 29126285, 26578589, 18971253, 27924024, 29087512, 16911523
- CA2 (carbonic anhydrase 2): chromatin immunoprecipitation assay, inferred by curator [GTRD, TRED]; PMID 27924024, 17202159
- CA9 (carbonic anhydrase 9): chromatin immunoprecipitation assay, electrophoretic mobility shift assay, inferred by curator [GTRD, HTRI, ReMap]; PMID 11672442, 29126285, 22900683, 27924024
- CASP9 (caspase 9): chromatin immunoprecipitation assay, inferred by curator [GTRD, ReMap, TRRUST]; PMID 29087512, 29126285, 27924024, 20188076
- CCK (cholecystokinin): inferred by curator [TRRUST]; PMID 1360635, 29087512, 7693011
- CCL5 (C-C motif chemokine ligand 5): inferred by curator [TRED]; PMID 17202159
- CCND1 (cyclin D1): chromatin immunoprecipitation assay, inferred by curator [GTRD, KEGG_via_DoRothEA, ORegAnno, PAZAR, ReMap, TRED, TRRUST]; PMID 21474819, 29126285, 20188076, 27899662, 26578589, 18971253 and 3 more
- CD40LG (CD40 ligand): electrophoretic mobility shift assay, inferred by curator [HTRI, TRED, TRRUST]; PMID 17202159, 29087512, 11160303, 22900683
- CD69 (CD69 molecule): chromatin immunoprecipitation assay, inferred by curator [GTRD, ORegAnno, PAZAR, TRED]; PMID 17202159, 18971253, 27924024, 26578589
- CDH1 (cadherin 1): inferred by curator [IntAct_via_DoRothEA, ORegAnno, PAZAR]; PMID 26578589, 18971253, 24234451, 24029232
- CDK5 (cyclin dependent kinase 5): chromatin immunoprecipitation assay, inferred by curator [GTRD, TRED]; PMID 27924024, 17202159
- CDKN1A (cyclin dependent kinase inhibitor 1A): chromatin immunoprecipitation assay, inferred by curator [GTRD, ORegAnno, PAZAR, ReMap, TRED]; PMID 29126285, 26578589, 18971253, 27924024, 17202159
- CGA (glycoprotein hormones, alpha polypeptide): inferred by curator [TRED]; PMID 17202159
- CLDN2 (claudin 2): chromatin immunoprecipitation assay, inferred by curator [GTRD, IntAct_via_DoRothEA]; PMID 22546605, 27924024, 24234451
- CLU (clusterin): chromatin immunoprecipitation assay, electrophoretic mobility shift assay, inferred by curator [GTRD, HTRI, ORegAnno, PAZAR, ReMap, TRRUST]; PMID 29126285, 26578589, 10406964, 18971253, 27924024, 29087512 and 1 more
- CRB3 (crumbs cell polarity complex component 3): chromatin immunoprecipitation assay, inferred by curator [IntAct_via_DoRothEA, ReMap]; PMID 29126285, 24234451, 24029232
- CREM (cAMP responsive element modulator): chromatin immunoprecipitation assay, inferred by curator [GTRD, ORegAnno, PAZAR, ReMap, TRRUST]; PMID 29126285, 8972862, 26578589, 17056544, 18971253, 27924024 and 3 more
- CRP (C-reactive protein): inferred by curator [TRRUST]; PMID 18292576, 29087512
- CSTA (cystatin A): chromatin immunoprecipitation assay, electrophoretic mobility shift assay, inferred by curator [GTRD, HTRI, ReMap, TRRUST]; PMID 29126285, 9651321, 27924024, 29087512, 22900683
- CXCL8 (C-X-C motif chemokine ligand 8): chromatin immunoprecipitation assay, inferred by curator [GTRD, HTRI, KEGG_via_DoRothEA, ORegAnno, PAZAR, ReMap, TRRUST]; PMID 29126285, 27899662, 16818736, 26578589, 18971253, 27924024 and 3 more
- CYP1A2 (cytochrome P450 family 1 subfamily A member 2): inferred by curator [TRRUST]; PMID 29087512, 12135113
- DDIT3 (DNA damage inducible transcript 3): chromatin immunoprecipitation assay, inferred by curator [FANTOM4_via_DoRothEA, GTRD, ORegAnno, PAZAR, ReMap, TRRUST]; PMID 29126285, 20188076, 26578589, 20211142, 8670069, 18971253 and 2 more
- ELN (elastin): inferred by curator [TRED]; PMID 17202159
- ERCC1 (ERCC excision repair 1, endonuclease non-catalytic subunit): chromatin immunoprecipitation assay, inferred by curator [GTRD, ORegAnno, PAZAR, ReMap, TRED]; PMID 29126285, 26578589, 18971253, 27924024, 17202159
- ERCC4 (ERCC excision repair 4, endonuclease catalytic subunit): chromatin immunoprecipitation assay, inferred by curator [GTRD, ORegAnno, PAZAR, ReMap, TRRUST]; PMID 29126285, 26578589, 20976523, 18971253, 27924024, 29087512
- ETS1 (ETS proto-oncogene 1, transcription factor): chromatin immunoprecipitation assay, inferred by curator [GTRD, TRED]; PMID 27924024, 17202159
- EZR (ezrin): chromatin immunoprecipitation assay, inferred by curator [GTRD, ORegAnno, PAZAR, TRRUST]; PMID 19164283, 26578589, 18971253, 27924024, 29087512
- FAS (Fas cell surface death receptor): chromatin immunoprecipitation assay, inferred by curator [GTRD, KEGG_via_DoRothEA, ORegAnno, PAZAR, ReMap, TRED, TRRUST]; PMID 29126285, 27899662, 26578589, 18971253, 10903433, 27924024 and 2 more
- FASN (fatty acid synthase): chromatin immunoprecipitation assay, inferred by curator [GTRD, ORegAnno, PAZAR, ReMap, TRED, TRRUST]; PMID 29126285, 26578589, 18971253, 10903433, 27924024, 17202159 and 1 more
- FGFBP1 (fibroblast growth factor binding protein 1): inferred by curator [TRRUST]; PMID 29087512, 10753873
- FMO4 (flavin containing dimethylaniline monoxygenase 4): chromatin immunoprecipitation assay, inferred by curator [GTRD, ReMap, TRRUST]; PMID 29087512, 29126285, 27924024, 20188076
- FOS (Fos proto-oncogene, AP-1 transcription factor subunit): chromatin immunoprecipitation assay, inferred by curator [GTRD, ORegAnno, PAZAR, ReMap, TRRUST]; PMID 29126285, 26578589, 2498646, 18971253, 27924024, 29087512
- FOSL1 (FOS like 1, AP-1 transcription factor subunit): chromatin immunoprecipitation assay, inferred by curator [FANTOM4_via_DoRothEA, GTRD, ORegAnno, PAZAR, ReMap]; PMID 29126285, 26578589, 20211142, 18971253, 27924024, 13679379
- FOXA1 (forkhead box A1): chromatin immunoprecipitation assay, inferred by curator [GTRD, ORegAnno, PAZAR, ReMap, TRRUST]; PMID 29126285, 26578589, 18971253, 27924024, 29087512, 22577344
- FOXC1 (forkhead box C1): chromatin immunoprecipitation assay, inferred by curator [IntAct_via_DoRothEA, ReMap]; PMID 24234451, 29126285, 25303530
- GREB1 (growth regulating estrogen receptor binding 1): chromatin immunoprecipitation assay, inferred by curator [GTRD, IntAct_via_DoRothEA, ORegAnno, PAZAR]; PMID 24234451, 26578589, 25303530, 18971253, 27924024
- GSTP1 (glutathione S-transferase pi 1): chromatin immunoprecipitation assay, inferred by curator [GTRD, ORegAnno, PAZAR, ReMap, TRED, TRRUST]; PMID 8206948, 29126285, 26578589, 18971253, 27924024, 17202159 and 1 more
- GUCY2C (guanylate cyclase 2C): inferred by curator [TRRUST]; PMID 19150388, 29087512
- HLA-DRA (major histocompatibility complex, class II, DR alpha): chromatin immunoprecipitation assay, inferred by curator [GTRD, ORegAnno, PAZAR, ReMap, TRED]; PMID 29126285, 26578589, 18971253, 27924024, 17202159
- HSPA1A (heat shock protein family A (Hsp70) member 1A): chromatin immunoprecipitation assay, inferred by curator [GTRD, ORegAnno, PAZAR, ReMap, TRED]; PMID 29126285, 26578589, 18971253, 27924024, 17202159
- HSPA1B (heat shock protein family A (Hsp70) member 1B): chromatin immunoprecipitation assay, inferred by curator [GTRD, ORegAnno, PAZAR, ReMap, TRED]; PMID 29126285, 26578589, 18971253, 27924024, 17202159
- HSPH1 (heat shock protein family H (Hsp110) member 1): chromatin immunoprecipitation assay, inferred by curator [GTRD, ORegAnno, PAZAR, ReMap, TRRUST]; PMID 29126285, 20188076, 26578589, 18971253, 27924024, 29087512
- IL12B (interleukin 12B): inferred by curator [ORegAnno, PAZAR, TRED]; PMID 17202159, 18971253, 26578589
- IL1A (interleukin 1 alpha): chromatin immunoprecipitation assay, electrophoretic mobility shift assay, inferred by curator [HTRI, KEGG_via_DoRothEA, ReMap, TRRUST]; PMID 29126285, 27899662, 29087512, 8688489, 22900683
- IL2 (interleukin 2): chromatin immunoprecipitation assay, inferred by curator [IntAct_via_DoRothEA, KEGG_via_DoRothEA, ReMap, TRED]; PMID 29126285, 20557936, 24234451, 27899662, 17202159
- IL3 (interleukin 3): inferred by curator [TRED]; PMID 17202159
- ITGA5 (integrin subunit alpha 5): chromatin immunoprecipitation assay, inferred by curator [GTRD, ORegAnno, PAZAR, ReMap, TRED]; PMID 29126285, 26578589, 18971253, 27924024, 17202159
- KRT16 (keratin 16): chromatin immunoprecipitation assay, inferred by curator [GTRD, TRED]; PMID 27924024, 17202159
- KRT6A (keratin 6A): chromatin immunoprecipitation assay, inferred by curator [GTRD, ReMap, TRED]; PMID 29126285, 27924024, 17202159
- LRIG2 (leucine rich repeats and immunoglobulin like domains 2): chromatin immunoprecipitation assay, inferred by curator [GTRD, ORegAnno, PAZAR, ReMap, TRRUST]; PMID 29126285, 26578589, 22721266, 18971253, 27924024, 29087512
- MELTF (melanotransferrin): chromatin immunoprecipitation assay, inferred by curator [GTRD, ORegAnno, PAZAR, ReMap, TRRUST]; PMID 29126285, 26578589, 8836133, 18971253, 27924024, 29087512
- MMP1 (matrix metallopeptidase 1): chromatin immunoprecipitation assay, electrophoretic mobility shift assay, inferred by curator [GTRD, HTRI, IntAct_via_DoRothEA, KEGG_via_DoRothEA, ReMap, TRRUST]; PMID 15090544, 29126285, 25260594, 24234451, 27899662, 9334186 and 4 more
- MMP13 (matrix metallopeptidase 13): chromatin immunoprecipitation assay, inferred by curator [GTRD, ReMap, TRED]; PMID 29126285, 27924024, 17202159
- MMP2 (matrix metallopeptidase 2): chromatin immunoprecipitation assay, inferred by curator [GTRD, ReMap, TRED]; PMID 29126285, 27924024, 17202159
- MMP3 (matrix metallopeptidase 3): chromatin immunoprecipitation assay, inferred by curator [GTRD, ReMap, TRED, TRRUST]; PMID 29126285, 9334186, 27924024, 17202159, 29087512
- MMP7 (matrix metallopeptidase 7): chromatin immunoprecipitation assay, inferred by curator [GTRD, IntAct_via_DoRothEA, ReMap, TRRUST]; PMID 29126285, 24234451, 11774399, 22076613, 27924024, 29087512
- MMP9 (matrix metallopeptidase 9): chromatin immunoprecipitation assay, inferred by curator [GTRD, KEGG_via_DoRothEA, ORegAnno, PAZAR, TRRUST]; PMID 21474819, 21238464, 10935492, 27899662, 11774399, 26578589 and 4 more
- MSR1 (macrophage scavenger receptor 1): chromatin immunoprecipitation assay, inferred by curator [GTRD, ReMap, TRED]; PMID 29126285, 27924024, 17202159
- MT-CO2 (mitochondrially encoded cytochrome c oxidase II): electrophoretic mobility shift assay, inferred by curator [HTRI]; PMID 9620167, 22900683
- MT1A (metallothionein 1A): chromatin immunoprecipitation assay, inferred by curator [ReMap, TRED]; PMID 29126285, 17202159
- MYC (MYC proto-oncogene, bHLH transcription factor): chromatin immunoprecipitation assay, inferred by curator [GTRD, IntAct_via_DoRothEA, ORegAnno, PAZAR, ReMap, TRRUST]; PMID 29126285, 24234451, 2498162, 26578589, 25303530, 18971253 and 2 more
- NANOS2 (nanos C2HC-type zinc finger 2): inferred by curator [TRRUST]; PMID 9776360, 12788789, 29087512
- NAT1 (N-acetyltransferase 1): chromatin immunoprecipitation assay, electrophoretic mobility shift assay, inferred by curator [GTRD, HTRI, ORegAnno, PAZAR]; PMID 12946272, 26578589, 18971253, 27924024, 22900683
- NEFL (neurofilament light chain): inferred by curator [PAZAR, TRRUST]; PMID 29087512, 18971253, 8180132
- NFKB1 (nuclear factor kappa B subunit 1): chromatin immunoprecipitation assay, inferred by curator [GTRD, ORegAnno, PAZAR, TRRUST]; PMID 20188076, 26578589, 18971253, 27924024, 29087512
- NGF (nerve growth factor): inferred by curator [ORegAnno, PAZAR, TRRUST]; PMID 2111020, 29087512, 18971253, 26578589
- NOS1 (nitric oxide synthase 1): chromatin immunoprecipitation assay, inferred by curator [GTRD, ORegAnno, PAZAR, TRED]; PMID 17202159, 18971253, 27924024, 26578589
- NOS2 (nitric oxide synthase 2): inferred by curator [ORegAnno, PAZAR, TRRUST]; PMID 9776360, 12788789, 26578589, 18971253, 29087512
- NPPA (natriuretic peptide A): inferred by curator [TRED, TRRUST]; PMID 17202159, 29087512, 1530876
- NPY (neuropeptide Y): inferred by curator [TRRUST]; PMID 8036020, 29087512
- NQO1 (NAD(P)H quinone dehydrogenase 1): chromatin immunoprecipitation assay, electrophoretic mobility shift assay, inferred by curator [GTRD, HTRI, ORegAnno, PAZAR, ReMap, TRED, TRRUST]; PMID 29126285, 26578589, 8004128, 18971253, 27924024, 17202159 and 3 more
- NR3C1 (nuclear receptor subfamily 3 group C member 1): chromatin immunoprecipitation assay, inferred by curator [FANTOM4_via_DoRothEA, GTRD, ORegAnno, PAZAR, ReMap]; PMID 29126285, 9657066, 26578589, 20211142, 18971253, 12753290 and 1 more
- NTF3 (neurotrophin 3): inferred by curator [TRED, TRRUST]; PMID 17202159, 29087512, 7733919
- NTS (neurotensin): inferred by curator [TRED, TRRUST]; PMID 17202159, 29087512, 7791794
- OXTR (oxytocin receptor): chromatin immunoprecipitation assay, inferred by curator [GTRD, TRRUST]; PMID 29087512, 27924024, 10218980
- PCK2 (phosphoenolpyruvate carboxykinase 2, mitochondrial): chromatin immunoprecipitation assay, inferred by curator [ReMap, TRRUST]; PMID 29087512, 29126285, 1325459
- PDHA1 (pyruvate dehydrogenase E1 subunit alpha 1): chromatin immunoprecipitation assay, inferred by curator [GTRD, ORegAnno, PAZAR, ReMap, TRED, TRRUST]; PMID 29126285, 26578589, 18971253, 27924024, 17202159, 29087512 and 1 more
- PENK (proenkephalin): inferred by curator [ORegAnno, PAZAR, TRED]; PMID 17202159, 18971253, 26578589
- PGR (progesterone receptor): chromatin immunoprecipitation assay, inferred by curator [GTRD, HTRI, ReMap, TRED, TRRUST]; PMID 29126285, 12446585, 27924024, 14684847, 17202159, 29087512 and 1 more
- PLA2G4A (phospholipase A2 group IVA): inferred by curator [IntAct_via_DoRothEA, ORegAnno, PAZAR]; PMID 26578589, 18971253, 24234451, 24069158
- PLAU (plasminogen activator, urokinase): chromatin immunoprecipitation assay, inferred by curator [GTRD, ORegAnno, PAZAR, ReMap, TRRUST]; PMID 29126285, 11774399, 26578589, 18971253, 27924024, 29087512
- PLAUR (plasminogen activator, urokinase receptor): chromatin immunoprecipitation assay, inferred by curator [GTRD, ORegAnno, PAZAR, ReMap, TRED, TRRUST]; PMID 29126285, 26578589, 18971253, 27924024, 10471035, 17202159 and 1 more
- PTGDS (prostaglandin D2 synthase): inferred by curator [TRED]; PMID 17202159
- PTGS2 (prostaglandin-endoperoxide synthase 2): chromatin immunoprecipitation assay, inferred by curator [GTRD, HTRI, ReMap, TRED, TRRUST]; PMID 11278336, 9620167, 12057991, 29126285, 17556653, 27924024 and 3 more
- RUNX2 (RUNX family transcription factor 2): chromatin immunoprecipitation assay, inferred by curator [FANTOM4_via_DoRothEA, GTRD, ORegAnno, PAZAR, ReMap]; PMID 29126285, 26578589, 20211142, 18971253, 27924024, 11604227
- SLC10A2 (solute carrier family 10 member 2): inferred by curator [TRRUST]; PMID 29087512, 12454857
- SMAD4 (SMAD family member 4): chromatin immunoprecipitation assay, inferred by curator [GTRD, ORegAnno, PAZAR, TRED, TRRUST]; PMID 26578589, 18971253, 27924024, 11854297, 17202159, 29087512
- SMAD7 (SMAD family member 7): chromatin immunoprecipitation assay, inferred by curator [FANTOM4_via_DoRothEA, GTRD, ORegAnno, PAZAR, TRRUST]; PMID 26578589, 15579469, 20211142, 18971253, 27924024, 29087512
- SOX7 (SRY-box transcription factor 7): chromatin immunoprecipitation assay, inferred by curator [GTRD, ReMap, TRRUST]; PMID 22171135, 29087512, 29126285, 27924024
- SP3 (Sp3 transcription factor): chromatin immunoprecipitation assay, inferred by curator [GTRD, ORegAnno, PAZAR, TFactS_via_DoRothea]; PMID 26578589, 22761861, 18342022, 18971253, 27924024
- SPI1 (Spi-1 proto-oncogene): chromatin immunoprecipitation assay, inferred by curator [GTRD, TRRUST]; PMID 9988737, 29087512, 27924024
- SPRR3 (small proline rich protein 3): chromatin immunoprecipitation assay, inferred by curator [GTRD, ORegAnno, PAZAR, ReMap, TRED, TRRUST]; PMID 29126285, 9889002, 26578589, 18971253, 27924024, 17202159 and 1 more
- SRR (serine racemase): chromatin immunoprecipitation assay, inferred by curator [GTRD, TRED, TRRUST]; PMID 17202159, 15681805, 29087512, 27924024
- STAR (steroidogenic acute regulatory protein): chromatin immunoprecipitation assay, inferred by curator [GTRD, ORegAnno, PAZAR, ReMap, TRRUST]; PMID 19150388, 29126285, 26578589, 18971253, 27924024, 29087512
- STIM1 (stromal interaction molecule 1): chromatin immunoprecipitation assay, inferred by curator [GTRD, IntAct_via_DoRothEA, ORegAnno, PAZAR, ReMap]; PMID 29126285, 24234451, 26578589, 18971253, 27924024, 25016017
- TFF1 (trefoil factor 1): chromatin immunoprecipitation assay, inferred by curator [GTRD, IntAct_via_DoRothEA, ReMap]; PMID 24234451, 29126285, 27924024, 25303530
- TGFB1 (transforming growth factor beta 1): chromatin immunoprecipitation assay, inferred by curator [GTRD, ReMap, TRED]; PMID 29126285, 27924024, 17202159
- TIMP1 (TIMP metallopeptidase inhibitor 1): chromatin immunoprecipitation assay, inferred by curator [GTRD, ReMap, TRED]; PMID 29126285, 27924024, 17202159
- TNFAIP6 (TNF alpha induced protein 6): chromatin immunoprecipitation assay, inferred by curator [GTRD, ORegAnno, PAZAR, ReMap, TRED]; PMID 29126285, 26578589, 18971253, 27924024, 17202159
- TP53 (tumor protein p53): chromatin immunoprecipitation assay, inferred by curator [FANTOM4_via_DoRothEA, GTRD, KEGG_via_DoRothEA, ReMap, TRED, TRRUST]; PMID 29126285, 27899662, 20211142, 8668332, 10348347, 27924024 and 2 more
- TSHB (thyroid stimulating hormone subunit beta): inferred by curator [TRED]; PMID 17202159
- UBP1 (upstream binding protein 1): chromatin immunoprecipitation assay, inferred by curator [GTRD, ORegAnno, PAZAR, TRED]; PMID 17202159, 18971253, 27924024, 26578589
- VDR (vitamin D receptor): chromatin immunoprecipitation assay, inferred by curator [FANTOM4_via_DoRothEA, GTRD, ORegAnno, PAZAR]; PMID 26578589, 20211142, 18971253, 27924024, 11983707
- VEGFD (vascular endothelial growth factor D): chromatin immunoprecipitation assay, inferred by curator [GTRD, KEGG_via_DoRothEA, ReMap, TRRUST]; PMID 29126285, 19136250, 27899662, 27924024, 29087512
- VIP (vasoactive intestinal peptide): inferred by curator [TRED]; PMID 17202159
